# sphingolipid catabolic process

Organism: Rattus norvegicus
Source: Gene Ontology annotations
Aspect: biological process
Evidence codes: IBA biological aspect of ancestor; IEA electronic annotation; ISO sequence orthology; ISS sequence or structural similarity

The chemical reactions and pathways resulting in the breakdown of sphingolipids, any of a class of lipids containing the long-chain amine diol sphingosine or a closely related base (a sphingoid).

Genes annotated directly (4):
- Enpp2 (ectonucleotide pyrophosphatase/phosphodiesterase 2): involved in, ISS; ISO
- Galc (galactosylceramidase): involved in, IEA; ISO
- Sgpl1 (sphingosine-1-phosphate lyase 1): involved in, ISS; IBA; ISO
- Smpd2 (sphingomyelin phosphodiesterase 2): involved in, IBA

Genes annotated directly: involved in, ISO (4):
- Arsa (arylsulfatase A)
- Asah1 (N-acylsphingosine amidohydrolase 1)
- Psap (prosaposin)
- Vps54 (VPS54 subunit of GARP complex)

Further genes annotated to more specific terms (24):
Acer1, Acer2, Acer3, Asah2, Cel, Etnppl, Gba1, Gba2, Gba3, Gla, Glb1, Gm2a, Hexa, Hexb, Lct, Neu1, Neu2, Neu3, Neu4, Smpd1, Smpd3, Smpd4, Smpd5, Smpdl3b

Identifier: GO:0030149
Synonyms: sphingolipid breakdown; sphingolipid catabolism; sphingolipid degradation
Parent terms: is a sphingolipid metabolic process; is a lipid catabolic process
Child terms with annotated genes: sphingomyelin catabolic process (8); glycosphingolipid catabolic process (16); ceramide catabolic process (22); ceramide phosphoethanolamine catabolic process (1)
